chemical synaptic transmission
Homo sapiens, Harmonizome dataset GO Biological Process Annotations 2023

The process of communication from a neuron to a target (neuron, muscle, or secretory cell) across a synapse. (Gene Ontology, GO_0007268)

Link: http://amigo.geneontology.org/amigo/term/GO_0007268
Set type: biological process
Association: gene-biological process associations from curated gene annotations
Measurement: association by literature curation

Genes (274):
AKAP5, AKAP9, AMPH, APBA1, APBA2, APBA3, APEX1, APOE, ASIC2, ATXN3, BRSK1, BSN, CACNA1A, CACNA1B, CACNA1E, CACNB1, CACNB2, CACNB3, CACNB4, CBLN1, CBLN2, CDH8, CDHR3, CDK5, CHAT,
CHRFAM7A, CHRM1, CHRM2, CHRM3, CHRM4, CHRM5, CHRNA1, CHRNA10, CHRNA2, CHRNA3, CHRNA4, CHRNA5, CHRNA6, CHRNA7, CHRNA9, CHRNB1, CHRNB2, CHRNB3, CHRNB4, CHRND, CHRNE, CHRNG, CNP, CORT, CPLX1,
CRH, CRHBP, DBH, DHX8, DLG1, DLG2, DLG3, DLG4, DLGAP1, DLGAP2, DOC2A, DRD2, DRD4, DRD5, DTNA, DVL1, ERC1, ERC2, EXOC4, FCHSD1, FCHSD2, GABARAP, GABBR1, GABBR2, GABRA1,
GABRA2, GABRA3, GABRA4, GABRA5, GABRA6, GABRB1, GABRB2, GABRB3, GABRD, GABRE, GABRG1, GABRG2, GABRG3, GABRP, GABRQ, GABRR1, GABRR2, GABRR3, GAD1, GAD2, GALR3, GIPC1, GLRA1, GLRA2, GLRA3,
GLRB, GPR176, GRIA1, GRIA2, GRIA3, GRIA4, GRID1, GRID2, GRIK1, GRIK2, GRIK3, GRIK4, GRIK5, GRIN1, GRIN2A, GRIN2B, GRIN2C, GRIN2D, GRIN3A, GRIN3B, GRM2, GRM3, GRM4, GRM7, HAPLN4,
HCRT, HCRTR1, HCRTR2, HOMER1, HRH2, HRH3, HRH4, HTR1A, HTR1B, HTR1D, HTR1E, HTR1F, HTR2A, HTR2B, HTR2C, HTR3A, HTR3B, HTR3C, HTR3D, HTR3E, HTR4, HTR5A, HTR6, HTR7, KCNA1,
KCNC4, KCND2, KCNIP2, KCNK3, KCNMB1, KCNMB4, KCNN1, KCNQ2, KCNQ3, KIF1B, KIF5A, LIN7A, LIN7B, LIN7C, LPAR3, LRP6, MAPK1, MBL2, MINK1, MPZ, MTNR1B, MYCBPAP, NAPA, NLGN1, NLGN2,
NLGN3, NLGN4X, NLGN4Y, NPBWR1, NPFF, NPTX1, NPTX2, NPY5R, NQO1, NRXN1, NRXN2, NSG1, NTSR1, OMP, OPRK1, PAFAH1B1, PCDHB10, PCDHB11, PCDHB13, PCDHB14, PCDHB16, PCDHB2, PCDHB3, PCDHB4, PCDHB5,
PCDHB6, PCDHB9, PDE7B, PDLIM4, PDYN, PDZD11, PENK, PLP1, PMP22, PNOC, PPFIA3, PTCHD1, PTEN, PTPRN2, RAPSN, RIC3, RIMBP2, RIMBP3, RIMBP3B, RIMBP3C, RIT2, RPS6KA1, RPS6KA2, RPS6KA3, SCN2B,
SDCBP, SEPTIN9, SHISA6, SLC12A4, SLC12A5, SLC12A6, SLC12A7, SLC17A6, SLC17A7, SLC17A8, SLC18A2, SLC18A3, SLC1A1, SLC1A2, SLC1A3, SLC1A4, SLC1A6, SLC32A1, SLC5A7, SLC6A1, SLC6A2, SLC6A9, SNAP25, SNAPIN, SNCA,
SNCB, SNCG, SNPH, SPG11, SST, STAC3, STXBP1, STXBP2, STXBP3, SYN1, SYN2, SYN3, SYPL1, SYT1, SYT10, SYT5, TH, TSPOAP1, UNC119, UNC13A, UNC13B, UNC13C, UTS2, ZACN
